Organism: Homo sapiens
Source: Enrichr library HuBMAP ASCTplusB augmented 2022
Set type: marker genes of a cell type
Resource: https://hubmapconsortium.github.io/ccf-asct-reporter/

Genes (103):
- ABCB4 (ATP binding cassette subfamily B member 4)
- ACE2 (angiotensin converting enzyme 2)
- ADCY1 (adenylate cyclase 1)
- ADCY5 (adenylate cyclase 5)
- AOC3 (amine oxidase copper containing 3)
- AP4S1 (adaptor related protein complex 4 subunit sigma 1)
- APCDD1 (APC down-regulated 1)
- ASB11 (ankyrin repeat and SOCS box containing 11)
- ASPN (asporin)
- ATP1A2 (ATPase Na+/K+ transporting subunit alpha 2)
- B3GALT2 (beta-1,3-galactosyltransferase 2)
- BEST1 (bestrophin 1)
- CA8 (carbonic anhydrase 8 (inactive))
- CAND2 (cullin associated and neddylation dissociated 2 (putative))
- CD36 (CD36 molecule (CD36 blood group))
- CDH19 (cadherin 19)
- CHRM2 (cholinergic receptor muscarinic 2)
- CKMT2 (creatine kinase, mitochondrial 2)
- CLIC5 (CLIC family member 5)
- CMYA5 (cardiomyopathy associated 5)
- COLGALT2 (collagen beta(1-O)galactosyltransferase 2)
- CSF1R (colony stimulating factor 1 receptor)
- CXXC4 (CXXC finger protein 4)
- CYBB (cytochrome b-245 beta chain)
- CYP39A1 (cytochrome P450 family 39 subfamily A member 1)
- DNAI4 (dynein axonemal intermediate chain 4)
- EBF2 (EBF transcription factor 2)
- ENPP5 (ectonucleotide pyrophosphatase/phosphodiesterase family member 5)
- EPM2A (EPM2A glucan phosphatase, laforin)
- ERBB3 (erb-b2 receptor tyrosine kinase 3)
- ERBB4 (erb-b2 receptor tyrosine kinase 4)
- ESRRB (estrogen related receptor beta)
- ESRRG (estrogen related receptor gamma)
- F13A1 (coagulation factor XIII A chain)
- FAM110B (family with sequence similarity 110 member B)
- FBXO40 (F-box protein 40)
- FGF9 (fibroblast growth factor 9)
- FXYD1 (FXYD domain containing ion transport regulator 1)
- GAS7 (growth arrest specific 7)
- GATM (glycine amidinotransferase)
- GPM6B (glycoprotein M6B)
- GPR22 (G protein-coupled receptor 22)
- GUCY1A1 (guanylate cyclase 1 soluble subunit alpha 1)
- HEYL (hes related family bHLH transcription factor with YRPW motif like)
- HLF (HLF transcription factor, PAR bZIP family member)
- HOOK1 (hook microtubule tethering protein 1)
- IGF1 (insulin like growth factor 1)
- IKZF1 (IKAROS family zinc finger 1)
- ITM2A (integral membrane protein 2A)
- KCNA2 (potassium voltage-gated channel subfamily A member 2)
- KCNH2 (potassium voltage-gated channel subfamily H member 2)
- KLHL31 (kelch like family member 31)
- KLHL6 (kelch like family member 6)
- LDLRAD4 (low density lipoprotein receptor class A domain containing 4)
- LGI2 (leucine rich repeat LGI family member 2)
- MAOB (monoamine oxidase B)
- MITF (melanocyte inducing transcription factor)
- MLF1 (myeloid leukemia factor 1)
- MPPED2 (metallophosphoesterase domain containing 2)
- MYH11 (myosin heavy chain 11)
- NMNAT3 (nicotinamide nucleotide adenylyltransferase 3)
- NRXN1 (neurexin 1)
- NRXN3 (neurexin 3)
- OLFML1 (olfactomedin like 1)
- OMD (osteomodulin)
- P2RY14 (purinergic receptor P2Y14)
- PAK6 (p21 (RAC1) activated kinase 6)
- PGM5 (phosphoglucomutase 5)
- PIP5K1B (phosphatidylinositol-4-phosphate 5-kinase type 1 beta)
- PKP2 (plakophilin 2)
- PLCB4 (phospholipase C beta 4)
- PLP1 (proteolipid protein 1)
- PPARGC1A (PPARG coactivator 1 alpha)
- PPP1R3A (protein phosphatase 1 regulatory subunit 3A)
- PRKAA2 (protein kinase AMP-activated catalytic subunit alpha 2)
- PROX1 (prospero homeobox 1)
- RASL12 (RAS like family 12)
- RBFOX1 (RNA binding fox-1 homolog 1)
- REEP1 (receptor accessory protein 1)
- RERG (RAS like estrogen regulated growth inhibitor)
- RETREG1 (reticulophagy regulator 1)
- RGS5 (regulator of G protein signaling 5)
- RGS6 (regulator of G protein signaling 6)
- RP11-286N22.8
- RRAGD (Ras related GTP binding D)
- RXRG (retinoid X receptor gamma)
- RYR2 (ryanodine receptor 2)
- SCN7A (sodium voltage-gated channel alpha subunit 7)
- SGCD (sarcoglycan delta)
- SLC8A1 (solute carrier family 8 member A1)
- SMOC2 (SPARC related modular calcium binding 2)
- SORBS1 (sorbin and SH3 domain containing 1)
- SORCS1 (sortilin related VPS10 domain containing receptor 1)
- SOX10 (SRY-box transcription factor 10)
- SYK (spleen associated tyrosine kinase)
- TRDN (triadin)
- TXLNB (taxilin beta)
- UNC45B (unc-45 myosin chaperone B)
- USP2 (ubiquitin specific peptidase 2)
- ZNF273 (zinc finger protein 273)
- ZNF536 (zinc finger protein 536)
- ZNF674 (zinc finger protein 674)
- ZNF793 (zinc finger protein 793)

Gene set: neuronal - Heart
